# nucleotide kinase activity (GO:0019201)

Organism: Caenorhabditis elegans
Source: WormEnrichr library GO Molecular Function AutoRIF
Set type: genes linked to the term through PubMed papers that mention both

Genes (90):
- aak-2 (5'-AMP-activated protein kinase catalytic subunit alpha-2)
- cdk-8 (Cyclin-dependent kinase 8)
- chin-1 (Chimerin 2)
- chk-2 (Serine/threonine-protein kinase chk-2)
- clk-2 (Telomere length regulation protein clk-2)
- cmk-1 (Calcium/calmodulin-dependent protein kinase type 1)
- cng-1 (Cyclic nucleotide-binding domain-containing protein)
- crh-1 (CREB homolog crh-1)
- daf-16 (Forkhead box protein O)
- daf-2 (Insulin-like receptor subunit beta;Protein kinase domain-containing protein;receptor protein-tyrosine kinase)
- daf-28 (uncharacterized protein)
- dpy-21 (Lysine-specific demethylase 9)
- drh-1 (Helicase ATP-binding domain-containing protein;RNA helicase)
- drh-3 (Helicase ATP-binding domain-containing protein)
- egl-19 (Voltage-dependent L-type calcium channel subunit alpha)
- egl-4 (cGMP-dependent protein kinase;cGMP-dependent protein kinase egl-4)
- egl-9 (Hypoxia-inducible factor prolyl hydroxylase)
- fem-2 (Protein phosphatase fem-2)
- flp-19 (WANQVRF-amide)
- fsn-1 (F-box/SPRY domain-containing protein 1)
- gale-1 (UDP-glucose 4-epimerase)
- gar-3 (Muscarinic acetylcholine receptor gar-3)
- gcy-28 (Receptor-type guanylate cyclase gcy-28)
- gcy-35 (Guanylate cyclase domain-containing protein;Soluble guanylate cyclase gcy-35)
- gcy-9 (Receptor-type guanylate cyclase gcy-9)
- gld-1 (Female germline-specific tumor suppressor gld-1)
- gld-2 (Poly(A) RNA polymerase gld-2;polynucleotide adenylyltransferase)
- gld-4 (Poly(A) RNA polymerase gld-4)
- gpa-3 (Guanine nucleotide-binding protein alpha-3 subunit)
- hif-1 (Hypoxia-inducible factor 1;PAS domain-containing protein)
- hsp-90 (Heat shock protein 90)
- ina-1 (Integrin alpha ina-1)
- ins-7 (Insulin-like peptide 7;putative insulin-like peptide beta-type 4)
- kin-1 (cAMP-dependent protein kinase catalytic subunit)
- kin-2 (cAMP-dependent protein kinase regulatory subunit)
- laf-1 (ATP-dependent RNA helicase laf-1)
- let-19 (Mediator of RNA polymerase II transcription subunit 13)
- let-23 (Receptor tyrosine-protein kinase let-23;receptor protein-tyrosine kinase)
- let-502 (Rho-associated protein kinase let-502)
- lig-4 (DNA ligase IV)
- lin-28 (Protein lin-28)
- lin-3 (EGF-like domain-containing protein;Protein lin-3)
- max-2 (Serine/threonine-protein kinase max-2;non-specific serine/threonine protein kinase)
- mcp-1 (GDP-D-glucose phosphorylase 1)
- mel-11 (cGMP-dependent protein kinase interacting domain-containing protein)
- mig-15 (Serine/threonine-protein kinase mig-15)
- mrck-1 (Serine/threonine-protein kinase mrck-1;non-specific serine/threonine protein kinase)
- ndx-1 (Putative nudix hydrolase 1)
- ndx-2 (Putative nudix hydrolase 2)
- ndx-4 (Bis(5'-nucleosyl)-tetraphosphatase)
- nmy-2 (Myosin-11)
- pak-1 (Serine/threonine-protein kinase pak-1)
- pde-1 (Phosphodiesterase;putative 3',5'-cyclic phosphodiesterase pde-1)
- pfk-1.1 (ATP-dependent 6-phosphofructokinase 1)
- pph-5 (Serine/threonine specific protein phosphatases domain-containing protein;Serine/threonine-protein phosphatase 5)
- pro-2 (Nucleolar complex protein 2 homolog)
- pyr-1 (Glutamine-dependent carbamoyl-phosphate synthase)
- rab-3 (Ras-related protein Rab-3)
- rga-2 (Rho GTPase-activating protein 20)
- rhgf-2 (DH domain-containing protein)
- rho-1 (Ras-like GTP-binding protein rhoA)
- rict-1 (RICTOR_N domain-containing protein;Rapamycin-insensitive companion of mTOR domain-containing protein)
- rpm-1 (E3 ubiquitin-protein ligase rpm-1)
- rsks-1 (Ribosomal protein S6 kinase beta)
- sad-1 (Serine/threonine kinase SAD-1)
- sax-3 (Protein sax-3)
- scd-2 (ALK tyrosine kinase receptor homolog scd-2)
- sea-2 (Signal element on autosome protein 2)
- set-1 (Histone-lysine N-methyltransferase set-1;SET domain-containing protein)
- set-4 (Histone-lysine N-methyltransferase Suv4-20)
- skn-1 (BZIP domain-containing protein;Protein skinhead-1)
- slt-1 (Slit homolog 1 protein)
- sng-1 (Synaptogyrin homolog 1)
- sod-3 (Superoxide dismutase)
- swsn-4 (SWI/SNF chromatin remodeling complex core catalytic subunit swsn-4)
- syd-2 (Liprin-alpha)
- tax-2 (Cyclic nucleotide-binding domain-containing protein)
- tax-4 (Cyclic nucleotide-gated channel)
- umps-1 (Orotidine 5'-phosphate decarboxylase)
- unc-112 (Protein unc-112)
- unc-2 (Voltage-dependent calcium channel type A subunit alpha-1)
- unc-40 (Netrin receptor unc-40)
- unc-52 (Basement membrane proteoglycan;Basement membrane-specific heparan sulfate proteoglycan core protein;Ig-like domain-containing protein)
- unc-6 (Netrin unc-6)
- unc-73 (CRAL-TRIO domain-containing protein;DH domain-containing protein;Rho guanine nucleotide exchange factor 26;Triple functional domain protein)
- unc-97 (LIM domain-containing protein unc-97)
- upp-1 (Uridine and thymidine phosphorylase)
- vab-19 (ANK_REP_REGION domain-containing protein)
- vha-6 (V-type proton ATPase 116 kDa subunit a 3)
- xpa-1 (XPA C-terminal domain-containing protein)
